# PMC4165371-13073 2014 59 MOESM4 ESM.xlsx-COPD Lung SAM 2Class unpaired-Down-regulated Genes FDR 5 In Lung Of Smoking COPD Patients Compared To Health Non-Smokers

Organism: Homo sapiens
Source: Enrichr library Rummagene signatures
Set type: gene sets mined from supplementary tables of open-access papers
Resource: https://rummagene.com/

Labelled down (1561):
KSR1, PLP2, ADCY2, SLC19A2, PAX1, SPRED2, HSD17B2, APCDD1, PABIR1, STPG2, GNAI1, MMACHC, PDE8A, AKAP7, WNK4, EVC, RHOV, NELFE, SOCS6, DUSP16, FMO2, TFDP3, LTBP2, OBSL1, CYP2A6,
CBX7, CHP2, ACSS3, RPL32, H2AZ2, CYP2A7, TUB, ENOX1, TMEM65, NRXN1, SYPL1, FOXK1, APOBEC4, SRI, CREBL2, CCDC88C, CAPN7, PRMT8, CPD, MTARC2, CTCF, HERC3, PARD6B, GPHN, OCRL,
CDON, TERF2, GSTM4, EIF4H, ANKRD54, MAPK14, BTG4, EML1, BCL2L1, TGFBR2, CKB, ARHGAP4, PTRHD1, MTCH1, PLS1, SMARCA1, ZSCAN4, FCGBP, GSE1, DUSP10, MED26, GP5, PAK1, FBN1, LAMB3,
PIP5K1B, QTMAN, RCAN1, CADPS2, YPEL3, ZNF418, ARFGEF3, COPG2, DNAJA4, IRF6, ITGB4, TP53RK, ANO3, CCDC117, FBRSL1, RPL30, ARX, SPRED1, AMACR, WWC1, ITGA9, CDH11, ENTREP1, PIP4K2B, FAM168A,
RPL36A, PSMD8, CRADD, SNED1, RPS7, TMOD2, SEC14L3, NPTX2, TXNDC16, GIGYF2, CCNK, CAPN13, CLK4, CHPT1, CGN, FOXO6, PRKAR1A, TBL1X, CTNNB1, FCMR, RNF38, KCNC4, SPATA2, ZNF496, DENND1A,
POMGNT1, GALNT18, ARF4, GOLPH3, RFC1, LTF, GPS2, NCAPG2, ZBTB18, FAAP20, EPHX2, ZNF503, KHNYN, ABCA13, ANGPT1, LSS, PDE4DIP, SSBP3, SLC46A1, IPO9, SIX4, HBB, PLLP, RAD23A, RAB23,
GATAD2B, MDC1, CPSF6, FOS, SPRY2, RPL11, SRD5A1, SCGB1A1, TNIP1, CHRNA9, PSMC3, CYP2A13, RCAN3, CDC42EP3, CYP51A1, HIBADH, HSPA2, PUM2, CCDC8, ETNK1, POLN, PANK4, GTF2IRD1, CALM3, CYB5R1,
ABHD15, POLR2D, PKIG, MSRB3, CCHCR1, FBXW10, ARHGAP5, EARS2, RPRD2, NAV3, CDKN2AIP, MBTPS2, ETS2, MBP, SPATA6, SFTPB, MGLL, CERS2, EDARADD, FRAT2, B3GNT2, CHAMP1, NDUFB10, RGN, TSPAN12,
CDKN1C, FAM216B, RBMS3, HLA-DQB2, ATP12A, GPR135, BTG2, H1-10, KDM4F, CEBPD, KANSL1, CHTF8, SRP68, TRIB2, RPLP0, CRKL, RAI1, ULK2, INSR, RASSF8, D2HGDH, GAB1, ZC3H18, POMGNT2, MBD6,
HNRNPUL1, CMC4, TUBGCP4, GRHL1, TSPAN2, ZNF600, NEURL3, KCMF1, DNAAF9, SEMA5A, AHNAK, RRM1, SNX30, DALRD3, RNASEH2A, EIF4ENIF1, UBAC1, TBX1, SIN3A, LRRC37B, GLE1, ANO1, BCOR, GLYR1, AFDN,
GNG5B, COL5A2, RUNX2, RPS8, DUSP1, NCOA1, PCBP1, MTMR3, DCAF5, FBL, SLAIN1, PAK6, GPRASP1, PPP6C, NOTCH3, SOX9, SLC39A6, ATP8B2, RPL39, AXIN1, IGFBP4, PTPN9, IGFBP7, TNFRSF21, SUMF2,
COMMD2, NECAP1, GAS7, SLC35D4, ATP5F1B, RBM42, ZNF22, SULF1, DAZAP2, HSP90AB1, ABLIM3, HLA-DQB1, DNAH10, FEM1A, RCL1, CXCL6, KLHDC7A, WWP2, ECHDC3, SEMA3E, MT1X, USP21, UBE3C, GSK3B, NRARP,
CHKA, RPLP2, LRRC8B, PER2, AUTS2, APP, IQSEC1, SPOPL, PDE7A, ADARB1, POLE4, PPP2R5C, ABCD2, PRIM2, NFS1, NOP53, TSC2, PRMT6, RIPOR3, RFC3, TOPORS, SP4, INPP5A, CXXC5, FBXL14,
HTRA2, STAG3, CDCA4, POLD2, MCU, TMED2, ALKBH7, NUP133, RIPK1, ATG9B, SIAH3, YRDC, RPS23, SLC29A1, MRPL38, AGAP1, IL7, ARRB1, GID4, FMO4, DEPTOR, TRIB1, CATSPERD, FAU, HMG20A,
LMNB1, CRTC3, BTD, PTPN3, LEPROT, ACSS1, POLA2, H1-2, CAP2, TFPI, GLIS3, ZNF750, GPD1L, KIF21A, MGP, EFEMP1, GNA14, EPC1, MROH9, SCGB3A2, COP1, CLDN3, CYBRD1, EXO5, PRAG1,
MBIP, SYCP2, STOX1, ZNF117, CILP, UQCRC1, GEM, MED30, GTPBP1, ZNF398, HCN4, LMO4, KREMEN1, CD302, ALDH2, KLF15, ARMCX1, FDPS, RNF220, PAX9, TRAF5, TEF, RBM22, RPS6, RAB5B,
CTBP1, WDFY3, FAM168B, PTGFR, RBBP9, EPHA2, HSP90AB3P, FIBP, PPP1R9A, PLAGL1, ATP2A2, ARAP3, LRRC4C, PSAPL1, KANK1, AFAP1L1, IRS2, RPS13, HBD, ERICH3, CA8, EPB41L5, PLPP1, PINK1, PRXL2B,
ZDHHC2, HEY1, TMA16, EGLN1, MYCLP1, FBXW11, INTS10, SLC34A2, TDP1, UXT, IRX5, ITLN1, CDKAL1, CYP2F1, SETSIP, RAB40B, KLHL23, FKTN, PXMP4, PPP4R4, ANTXR2, MAZ, STX16, BCL6, FGFR3,
SASH1, CD55, PAFAH1B1, POU2AF1, ITGB1, KAT7, MICAL3, ZNF716, PATL2, MARF1, PKP2, ZKSCAN2, LATS2, MEPCE, ZBTB25, ING1, TNS3, ELP2, RFTN1, PDK4, NHSL3, CEP120, ZNF490, MYCBPAP, EHF,
LEPR, SEPHS1, TSC22D3, GINS1, MAGI2, ZNF551, GMNN, RSAD1, PDLIM4, ABCC4, SRSF11, TRANK1, KCNJ2, MUC15, DEXI, UPRT, NR1H3, EPB41L2, BARD1, LGALS8, KLHL26, REPS2, FAM53C, HLF, WNT4,
KCNA1, DIDO1, PIEZO2, NHLRC4, ZNRF3, SMDT1, WBP1L, MAMLD1, ADAMTS3, ZFP36L1, RRAD, H2AC4, ZSCAN26, DESI2, TST, DSTYK, ARCN1, TMEM203, SMAD2, CPLANE1, PUDP, SPACA9, PRPF38A, RTL8C, ZBTB6,
GATD3, CZIB, RAD21, WAC, PPP1R3B, KDM4D, SPINT1, CYP2F2P, TFDP1, RBPMS, PHF10, FAM86B1, GADD45B, FNDC3A, RTL8B, ZNF90, BEX4, MTMR1, ZDHHC4, TGM3, RAB40A, SMAD7, PPP1R3D, IRF2BP2, AMIGO1,
ELAVL1, FOLR1, MKRN2, NEDD4L, RPS17, SPAG6, MECP2, RASSF9, DNAAF2, SMARCD3, FXYD1, NUP205, RBM15B, PSME3, BOD1L2, NR4A2, LTBP1, ZFR, RPLP0P6, RCAN2, SHANK3, CYP4X1, SRPK2, LY75, PCDH7,
PCDH17, KLF6, GXYLT2, SLC28A3, KAT5, DCTN4, KIAA1191, UBE2H, RPS20, HPRT1, PTPN21, PEX11B, LMAN1, NFKB1, RTN4RL1, ABHD14B, TMEM9, NTHL1, PARVA, PIAS1, PANK1, USP33, NFIB, KDM8, RPL29,
TMEM98, POLDIP3, PPP1R16B, APPL2, ANXA4, RASSF10, RASD1, RMI1, ARID1A, ZNF474, DPH5, FSTL1, EPHB6, SGMS2, FERMT2, CX3CL1, FJX1, ECI2, KHDRBS3, NCOA5, FAM89B, EFNB2, PLAGL2, THSD7A, ZNF791,
GSPT1, EIF4B, ABHD17B, TENT5B, FBXO42, THSD4, TRIM68, PABPC3, SUSD2, HNRNPK, SULT2B1, FOXA2, PER1, PCSK6, ADAMTSL3, FEM1C, TRIM8, WDR91, ARHGAP29, HOATZ, PRSS12, EIF4EBP2, HOMER2, SLC23A1, KIAA0930,
DAP, LANCL2, PHB2, SAA4, LDOC1, ATP6V0E2, VLDLR, RCOR1, CC2D2A, RAD51B, DIP2C, ST13P5, SMC1A, SF3A3, CCDC81, CHRM3, EP300, MEIS1, FYB2, CARHSP1, ZC3HAV1L, MPST, RCOR3, ZNF473, H3-5,
CYB5A, TNRC18, TESMIN, CNTN5, ZNF423, SLC29A2, MEX3C, RPLP1, LLGL2, NIPSNAP2, RFX2, BUB1B-PAK6, PELI2, CCNY, PRKCE, SGCE, YTHDF3, KCNMB2, EFHD1, LANCL1, CLCA2, NTAQ1, PAPSS1, INO80, TBCC,
TRIM23, RBM47, WBP2, STARD10, RHOBTB3, CLIC6, EMILIN3, EIF3F, RTTN, RNF14, ZC3H12C, TBC1D14, TRMT9B, USP6, ZNF689, PRDM11, SCARB2, LONRF1, MYCL, ZCCHC4, SERPING1, CCDC69, CORO2A, SCUBE3, MAML3,
STAM2, FBXW10B, MBTPS1, CYB5D1, USP51, ZNF732, CRK, CCDC33, PHF8, ZNF287, PRKCB, BHLHE40, TSR3, THAP4, MUC5B, CXXC4, BTBD19, NXN, ARFGEF1, DHCR24, GMNC, PIGS, DCDC2B, UBE3B, JADE3,
CHST10, PAIP2B, ZBTB26, BBS5, PGRMC1, TFEB, CTSO, TNKS2, ALDH3B1, PGLYRP4, USP32, CYP4B1, ZNF317, KBTBD2, SLC7A2, IER5, NOB1, ACADM, SIAH2, USP27X, ZNF608, ABCD3, DET1, RTKN, WIPI1,
IRX2, FLRT3, SCAPER, PKIB, PABPC4, NPAS3, UBTD2, ZBTB34, TBL1Y, CBX4, COPS6, BRAT1, OTUD1, PABPC1, IL4R, ATP13A3, MRPL43, DENND5B, CNTD1, CBLL1, CHN2, UTY, CP, LBH, PTGER4,
POLR3F, ZBTB16, FANCC, MCM2, HELZ, BCKDHB, IL1R1, PPL, PRKCA, VEGFB, PATZ1, PODXL, RPH3AL, TDRKH, CD164, PPP2CA, FXYD6P3, ATN1, DCTN3, NUP98, FAM110B, ZFP3, MAN1A2, VAMP2, USP13,
CREBBP, MT2A, ALOX15, CLDN1, SLC44A4, PNRC1, RERE, DRD1, ADD1, ZFP36L2, PER3, DNAJB1, MAML1, TMEM245, PDGFC, KCNK5, NFU1, ABI2, PARP2, FLNB, KIF2A, RPS29, FAM107A, ITGA2, RRAS2,
PAFAH1B3, LARP6, SET, CIAO1, CCDC6, CNST, PROS1, MPND, RIMS1, GFOD1, SPATA24, ASIC1, MAP4K3, SLC22A4, TMEM143, NFATC2, H3-3A, VMA21, ZNF124, FRMD4A, SAP30L, DMRT3, ALKBH8, FAM86B2, HILPDA,
CDC42EP4, C3, FAM193A, ATG14, MED29, SIDT1, MAX, GRAMD2A, NDN, SAMTOR, TLE3, SLIT2, CDC50B, SFXN3, KLF13, MAOA, ATAD2, AR, CCDC170, DDAH1, PIGO, POLR3C, KAT6B, SNX7, MAML2,
SF3A1, MAPKAPK5, RPS3A, ACOX2, CRISPLD2, SHMT1, MYL6B, TGM2, SIK2, ZRANB1, UGT8, BRD1, PCBD1, HDAC4, SMPD2, SERPINB4, INO80D, CNN3, CNOT8, DIRAS2, RTL8A, EEF1G, MYLK, TNRC6C, CLN6,
NUP160, ZNRD2, STXBP1, ZNF703, CYP2J2, TAF8, HES6, PARD3B, KHSRP, ARHGAP39, NF1, CLGN, UTRN, MTCL2, PFDN5, HNMT, PPM1H, TBC1D22B, VGLL3, NCOA7, LRP8, JUP, SAV1, PHF2, SUPT3H,
ZBTB8A, POLR1H, GRAMD1A, SNTB1, PPP1R15B, ZNF709, RNF130, CRISP2, MICAL2, F8, KIF27, DDIT4, TPM2, CCNI, CHRAC1, KPNA4, FAM174B, DNAAF5, WNT5B, CFB, SIRT3, EEF2, FNIP2, ZNF45, ZFP30,
SNX19, CXCL5, OCLN, ZMIZ1, SLIRP, SLC25A3, ZNF512B, PPARA, KDM4E, CXADR, LRIG1, TMCO6, DMTN, TLR5, PLPP3, TMCC2, CBFB, SPTLC2, GLI3, MARK1, TTC16, RPL10A, H2AJ, ZCCHC3, TENT5C,
GYS1, SPATA20, LAS1L, ATL2, BRD3OS, PLCXD1, TRRAP, SERTAD4, NCOA2, KLF9, TMPO, ERBB3, RPL21, HNRNPU, KLF10, SHANK2, THBS3, OTUD3, HIRIP3, ST3GAL6, SLC29A3, NR3C2, PIEZO1, LRRC37A, IRF2,
PBX1, GAS6, NFKBIA, CEP68, SMC2, GLRB, TMEM97, NDRG2, KCTD6, CHST3, ATP2B4, TTC39C, EMB, TESK2, RBM12, NIN, CCDC92, FOXJ2, ELF2, MMP7, HEY2, ASL, ZMYM4, FAM167A, KCNB1,
IL5RA, DCAF10, ZMYND11, KIAA0513, NAB1, NRP2, TM9SF4, NCOR2, ATRN, DUSP2, SLC2A10, TAF4, VEPH1, RAPH1, EIF4E3, HES2, GTF3C2, AMT, HS6ST1, SS18, LSM14A, ZSWIM6, ANKRD35, NOAZFP, EXOSC4,
ATF1, NFIA, DYRK1A, CMTM7, TEX26, TPT1, FZD4, FABP6, KCTD3, ANO4, CALCOCO2, FZD1, CNBP, ANXA1, SIPA1L1, SNIP1, SLC66A3, PLAG1, TRIM55, GABARAP, TET3, ZNF595, SLPI, EPDR1, CSGALNACT1,
NHLRC2, PRR15L, PCGF6, PRPF6, ZNF718, BAZ1B, FTSJ1, ANAPC5, SRRD, FOSL2, ADNP, MPI, EPB41L1, INHBB, ZNF511, CNGA3, PPDPF, PRKAR2B, CAMK2D, UBE2E3, EID3, TUBGCP3, SMAD3, ERP27, FAM117A,
SLC4A4, PLEKHF2, STEAP3, PAPSS2, ITPRIPL1, PPP1R14C, ACTN1, RNF182, GRM5, BTG1, RNF144B, H2AC8, TRERF1, ATP6V1B1, SULT1C4, PIGA, MT3, ST13, ALKBH5, ZNF830, FCHSD2, CTDSP2, ZNF512, ELF4, CD81,
CRIP1, PLK2, ANKFY1, ABCB10, NEURL1B, VMA22, TNKS, AXIN2, FEM1B, PNMA8A, ZNF136, COX10, NDUFB9, SLITRK6, EEF2KMT, HSF2, ZNF493, PEX19, CASK, ASTN2, ARRDC3, TMEM121, LRRC43, CLDN9, ITM2A,
ATXN10, TSHZ1, EPC2, TMPRSS3, HCFC1, CDK14, SLC44A2, SMIM19, TSPAN6, TUSC1, NEK9, GLS2, COBLL1, ALDH7A1, RPL19, MPP7, NTN1, SLC30A1, SPEN, NDUFA13, NOTCH2, CSNK2A2, DMBT1, PAK4, DEGS2,
KLF12, EEF2K, FUNDC2, POLH, CAB39, YAP1, SGCB, BRI3, GNG5, DLL1, RPS5, GTF2I, RAB6B, SIRT1, MAPK1, DERPC, CEP78, PEX14, PRR12, IL6ST, AVPR1A, PRPF18, KLHL8, KDM1B, PPM1D,
MARCKS, PRDM2, SH3RF3, SPON2, ZNF318, FHOD3, LRRC8E, COL9A2, SEC14L4, BCL11A, TMEM150C, MSH6, NSMCE1, TFPI2, SSBP2, ZNF106, WAPL, CCDC97, SCAF8, EPAS1, PIK3IP1, DNAH5, KRTCAP3, PTP4A1, BTF3,
ZCCHC14, GALC, MAP3K20, SELENOW, HNRNPF, LRP12, TBCEL, ST6GAL1, ZFP82, PCDH20, YOD1, RHOU, PRPF8, HYI, ARHGEF26, MAP7, ERLIN2, SMARCA2, IL12A, ZFX, IRX3, HSD17B8, SENP2, NDRG3, LTBP3,
CASC3, SCNN1G, ODAD2, RAB33B, DSCAML1, PLAC8, DYRK2, DNMBP, CDH1, MET, TTLL11, ASXL2, RPL3, EYA1, PHF12, TLE2, FOXN3, TM9SF2, DCAF7, CNNM2, CACTIN, CCDC136, NR3C1, R3HDM2, KLF3,
ATXN7L3B, TTC5, TOR1AIP1, HIP1, EPN2, SUV39H1, TRPT1, OVOL1, MB, MALL, UBE2E2, PDE4A, PSEN1, HSD17B11, EPHX3, WBP11, FGFR2, MTSS1, SLC41A1, ZNF516, CORO2B, KDM5C, GLUD2, CLPX, TLCD1,
ERGIC3, BCL2L11, MBNL2, FXYD6, ACOT11, KDM5A, ZNF275, ARHGEF11, PDLIM1, ZBTB44, TPT1P8, IL20RA, FRS2, LRRN1, DBP, ZNF670, NT5E, AZIN1, DPP4, ZNF32, ALKBH2, ARPC1A, BMP15, SINHCAF, VKORC1L1,
CFAP107, FBXL12, SCGB3A1, SMARCC2, ANPEP, GNAQ, GDA, TP53INP1, KDM2B, CYC1, EIF1, ING5, TRNP1, HIPK3, TOB1, WDR1, ST13P4, ITLN2, SERPINB3, CLDN16, FBXO21, N4BP2L1, MLIP, EGFR, RPS18,
OSBPL6, PCGF5, WDR89, ZBTB10, ZNF407, WDR48, HEYL, ILDR1, SAMD13, IL33, SKI, ACSF2, SHROOM2, SH3BGRL, LONRF2, SLIT1, HUNK, NECTIN3, IKZF5, HINT2, ATP13A4, IFT54, PLCL2, NYNRIN, MAOB,
RPS4X, ACAT2, GNA11, DTD1, NXT2, ZNF260, SUSD4, SCARA3, ZNF726, VAV3, FMO3, ZFTA, SENP3, ZNF329, SPTLC1, XRN2, TMEM178A, CBLL2, PIM3, MYG1, BOD1, KANK2, PUM1, PXN, TFAP2A,
CRIM1, WDR38, SLCO4C1, IMPDH2, SERP1, RPL27, SRRM1, TTC27, LRRC37A3, TMCO4, PHF13, DOCK1, RAI2, SUMO2, CTDSPL2, ZNF708, SETBP1, TJP1, TMEM54, MAGI3, FTO, PEAK1, DVL3, TRAK1, CASP7,
SLCO2A1, MOCS3, LPAR3, USP30, MAP3K12, MED12, ADGRA3, GLUD1, PHACTR2, PLEKHS1, ZNF853, TAB2, ALDH1L1, PLSCR4, CITED2, ACBD6, RPL36, HEG1, SLC20A2, DPYD, PKD2, LY75-CD302, FAABTP, MPL, TMEM45A,
SYNE3, MAU2, DEUP1, RPL13A, EGFL6, NDFIP1, IGF1R, GLIS2, NSMCE3, TCF7L1, OSBP, DAPK1, ADAMTS15, TNS1, AADAT, SENP7, SORBS3, FAM120B, KRT4, KCTD12, INAVA, PBLD, GNB5, PEG10, KDM5B,
ZNF880, CTNND1, PDZK1IP1, CPNE2, MBD1, AIF1L, GAS2L2, PRDM16, FZD8, TCEA2, RIPK4, WEE1, ZSCAN25, CENPM, HADH, ZNF185, ZNF728, SRGAP2, UBE4B, CDC14A, MINDY2, JAZF1, SLC6A1, MRTFB, MEF2C,
STEAP4, ESRRG, RTF1, SESN1, H1-0, MARK4, CLDN8, UNC119B, RPL4, LRATD2, RELA, PRUNE1, AMOTL2, KIF13A, SDK1, SULT1C3, IGF2BP2, NCOR1, SMURF1, RAB40AL, ZNF566, STEAP2, SLC27A2, ZNF609, ZIK1,
LRP2, MIER3, SIVA1, HMGA1, GRTP1, RHOB, LRRC37A2, MAP3K1, PTPN14, PCSK9, ECI1

Study: PMC4165371
